Organism: Rattus norvegicus
Source: SMPDB, Enrichment Map gene sets
Note: members projected from human orthologs

Genes (20):
Ctps1, Dhodh, Gda, Cda, Ak3, Tymp, Upb1, Dpys, Cant1, Nme6, Upp2, Uckl1, Tyms, Itpa, Dpyd, Dctd, Cmpk2, Rrm2, Cad, Rrm2b

Pathway: UMP Synthase Deficiency (Orotic Aciduria)
Identifier: SMP0000219
